Organism: Xenopus tropicalis
Source: Alliance of Genome Resources disease annotations
Evidence codes: IEA electronic annotation

Associated genes (1):
- wnt10b (Wnt family member 10B): implicated via orthology, IEA based on WNT10B (Hsa)

Disease: split hand-foot malformation 6
A split-hand/foot malformation that has material basis in homozygous mutation in the WNT10B gene on chromosome 12q13.
Identifier: DOID:0090026
Synonyms: Ectrodactyly, Autosomal Recessive; SHFM6
Parent terms: is a autosomal recessive disease; is a split hand-foot malformation
